# Infantile Liver Failure Syndrome 2

Organism: Homo sapiens
Source: Rat Genome Database disease ontology annotations
Evidence codes: IAGP association of genotype and phenotype

Genes annotated directly (1):
- NBAS (NBAS subunit of NRZ tethering complex): IAGP from ClinVar; IAGP from OMIM; IAGP from ClinVar PMID:16199547; 5 more

Identifier: DOID:9007272
Synonyms: FEVER-ASSOCIATED ACUTE INFANTILE LIVER FAILURE SYNDROME; ILFS2
Parent terms: is a infantile liver failure syndrome
